# immunodeficiency 43

Organism: Xenopus tropicalis
Source: Alliance of Genome Resources disease annotations
Evidence codes: IEA electronic annotation

A primary immunodeficiency disease characterized by recurrent infections, reduced serum concentrations of immunoglobulin G and albumin due to rapid degradation of these proteins, abnormal renal or liver function, and excessive gastrointestinal protein that has material basis in homozygous or compound heterozygous mutation in B2M on chromosome 15q21.1.

Associated genes (1):
- b2m (beta-2-microglobulin): implicated via orthology, IEA based on B2M (Hsa)

Identifier: DOID:0111981
Synonyms: B2M deficiency; BETA-2-MICROGLOBULIN DEFICIENCY; hypercatabolic hypoproteinemia; IMD43
Parent terms: is a autosomal recessive disease; is a primary immunodeficiency disease; is a inherited metabolic disorder
